Organism: Drosophila melanogaster
Source: Alliance of Genome Resources disease annotations
Evidence codes: IEA electronic annotation

Associated genes (3):
- Hml (Hemolectin): marker via orthology, IEA based on MUC5AC (Hsa) | implicated via orthology, IEA based on MUC5B (Hsa)
- Octbeta2R (Octopamine beta2 receptor): implicated via orthology, IEA based on ADRB2 (Hsa)
- Octbeta3R (Octopamine beta3 receptor): implicated via orthology, IEA based on ADRB2 (Hsa)

Further genes annotated to more specific terms (8):
Acer Ance CG11842 FoxP lectin-24A Muc11A Muc12Ea Nos

Disease: bronchiolitis
A lung disease that is an inflammation of the bronchioles, the smallest air passages of the lungs. It is caused by viruses and bacteria. The disease has symptom cough, has symptom wheezing, has symptom shortness of breath, has symptom fever, has symptom nasal flaring in infants and has symptom bluish skin due to lack of oxygen.
Identifier: DOID:2942
Synonyms: bronchiolitides
Parent terms: is a bronchitis; is a lung disease
Child terms with annotated genes: bronchiolitis obliterans (8)
